Organism: Drosophila melanogaster
Source: Gene Ontology annotations
Aspect: biological process
Evidence codes: IEA electronic annotation

Genes annotated directly (1):
- Dhc64C (Dynein heavy chain 64C): involved in, IEA

Further genes annotated to more specific terms (26):
Cog7 dally pbl dia Cdc42 zip pk Lis-1 Act5C ord SuUR CG11857 tum CG6766 mbo KdelR mago boi Rok ihog aub Parg pav chic Nup214
Parp1

GO term: maintenance of location
Any process in which a cell, substance or cellular entity, such as a protein complex or organelle, is maintained in a location and prevented from moving elsewhere.
Identifier: GO:0051235
Synonyms: maintenance of localization
Parent terms: is a localization
Child terms with annotated genes: maintenance of protein location (23); maintenance of RNA location (3); maintenance of location in cell (20)
